# odd (odd skipped)

Organism: Drosophila melanogaster
Source: TFLink, small- and large-scale evidence

Targets (3):
- eIF2Bbeta (eukaryotic translation initiation factor 2B subunit beta)
- Sox14 (Sox box protein 14)
- Ugalt (UDP-galactose transporter)
